Relations of Homo sapiens MTX2 in curated interaction databases, through Pathway Commons

MTX2 interacts with ACTB (BioGRID) [PMID 33961781]; AIFM1 (IntAct/BioGRID) [PMID 29568061]; AKAP1 (BioGRID) [PMID 32877691, 34079125]; AKAP9 (BioGRID) [PMID 32877691]; ALDH3A2 (BioGRID) [PMID 32877691]; ANKHD1 (HPRD) [PMID 14743216]; ANKRD44 (HPRD) [PMID 18186651]; ANKRD52 (HPRD) [PMID 18186651]; ANLN (BioGRID) [PMID 31586073]; APOO (BioGRID) [PMID 32877691]; APOOL (BioGRID) [PMID 27499296, 33961781]; AREL1 (BioGRID) [PMID 34584540]; ARHGEF11 (IntAct/BioGRID) [PMID 32203420]; ASXL2 (BioGRID) [PMID 36180891]; ASXL3 (BioGRID) [PMID 36180891]; ATG2A (IntAct) [PMID 31412244]; BNIP3 (BioGRID) [PMID 32877691]; BNIP3L (BioGRID) [PMID 32877691]; C1QTNF2 (IntAct/BioGRID) [PMID 32296183]; CARD19 (IntAct/BioGRID) [PMID 28514442, 33961781]; CCDC138 (BioGRID) [PMID 32877691]; CCDC90B (BioGRID) [PMID 32877691]; CD244 (IntAct/BioGRID) [PMID 26186194, 28514442, 33961781]; CEP120 (IntAct/BioGRID) [PMID 26496610]; CHCHD3 (IntAct/BioGRID) [PMID 26496610, 28514442, 32877691, 33961781].
MTX2 interacts with CHCHD6 (IntAct/BioGRID) [PMID 26496610, 28514442, 32877691, 33961781]; CHMP4B (BioGRID) [PMID 31586073]; CHMP4C (BioGRID) [PMID 31586073]; CHRM2 (BioGRID) [PMID 32877691]; CHUK (HPRD) [PMID 14743216]; CIT (BioGRID) [PMID 31586073]; CLPB (BioGRID) [PMID 32877691]; CLPP (BioGRID) [PMID 32628020]; COL10A1 (BioGRID) [PMID 33961781]; COX14 (IntAct/BioGRID) [PMID 29568061]; COX15 (BioGRID) [PMID 32877691]; COX4I1 (IntAct/BioGRID) [PMID 29568061, 34079125]; CUL1 (HPRD) [PMID 14743216]; DDX20 (BioGRID) [PMID 32877691]; DDX39B (BioGRID) [PMID 35271311]; DIABLO (BioGRID) [PMID 32877691]; DISC1 (IntAct) [PMID 31413325]; DNAJA2 (BioGRID) [PMID 32877691]; DNAJB1 (BioGRID) [PMID 33961781]; DNAJC11 (BioGRID) [PMID 32877691, 35271311]; DNAJC30 (BioGRID) [PMID 33957083]; DNAJC4 (BioGRID) [PMID 33957083]; DNM1L (BioGRID) [PMID 32877691]; DUOXA2 (BioGRID) [PMID 33961781]; ECT2 (BioGRID) [PMID 31586073].
MTX2 interacts with EDNRA (BioGRID) [PMID 33961781]; EED (IntAct/BioGRID) [PMID 30021884]; EIF2B4 (IntAct/BioGRID) [PMID 26496610]; ESR1 (IntAct/BioGRID) [PMID 34591612]; ESR2 (BioGRID) [PMID 29509190]; EXD2 (BioGRID) [PMID 32877691]; EXOC5 (BioGRID) [PMID 33961781]; FAM174A (BioGRID) [PMID 33961781]; FAM3B (BioGRID) [PMID 33961781]; FAXC (BioGRID) [PMID 33961781]; FBXW11 (HPRD) [PMID 14743216]; FFAR1 (BioGRID) [PMID 33961781]; FIS1 (BioGRID) [PMID 32877691]; FKBP8 (BioGRID) [PMID 32877691]; GEMIN4 (BioGRID) [PMID 32877691]; HK1 (BioGRID) [PMID 32877691]; HNRNPR (BioGRID) [PMID 22939629]; HTRA2 (IntAct/BioGRID) [PMID 31617661]; IKBKE (HPRD) [PMID 14743216]; IMMP1L (IntAct/BioGRID) [PMID 31617661]; IMMP2L (IntAct/BioGRID) [PMID 31617661]; IMMT (IntAct/BioGRID) [PMID 17624330, 26344197, 26496610, 28514442, 32877691, 33961781]; KASH5 (IntAct/BioGRID) [PMID 25416956, 32296183]; KAT6A (BioGRID) [PMID 36180891]; KIF14 (BioGRID) [PMID 31586073].
MTX2 interacts with LACTB (IntAct/BioGRID) [PMID 31617661]; LMBR1L (BioGRID) [PMID 31073040]; LRRC49 (BioGRID) [PMID 32877691]; LRRN4CL (BioGRID) [PMID 33961781]; MAPRE1 (BioGRID) [PMID 35271311]; MARCHF2 (BioGRID) [PMID 32877691]; MAVS (BioGRID) [PMID 32877691]; MFF (BioGRID) [PMID 32877691]; MFSD4A (BioGRID) [PMID 33961781]; MGARP (BioGRID) [PMID 33961781]; MIB1 (BioGRID) [PMID 32877691]; MICOS10 (BioGRID) [PMID 22114354]; MICOS13 (BioGRID) [PMID 27499296]; MIGA1 (BioGRID) [PMID 32877691]; MMGT1 (BioGRID) [PMID 22939629]; MOV10 (BioGRID) [PMID 22658674, 32877691]; MTCH1 (BioGRID) [PMID 32877691]; MTCH2 (BioGRID) [PMID 32877691]; MTFR1 (BioGRID) [PMID 32877691]; MTX1 (IntAct/BioGRID/HPRD) [PMID 10381257, 17510655, 34584540]; MTX3 (IntAct/BioGRID) [PMID 28514442, 32877691, 33961781]; MYO19 (BioGRID) [PMID 32877691]; NDUFA4 (BioGRID) [PMID 27499296]; NFKB2 (HPRD) [PMID 14743216]; OCIAD1 (BioGRID) [PMID 32877691].
MTX2 interacts with OMA1 (IntAct/BioGRID) [PMID 31617661]; OPA1 (BioGRID) [PMID 32877691]; OPTN (BioGRID) [PMID 31723608]; P2RY8 (BioGRID) [PMID 33961781]; PARL (IntAct/BioGRID) [PMID 31617661]; PARVG (BioGRID) [PMID 33961781]; PDCL (BioGRID) [PMID 32877691]; PDCL3 (BioGRID) [PMID 32877691]; PDE2A (BioGRID) [PMID 33087821]; PHB1 (IntAct/BioGRID) [PMID 26496610]; PHB2 (IntAct/BioGRID) [PMID 26496610]; PLEKHA4 (BioGRID) [PMID 31091453]; PLGRKT (IntAct/BioGRID) [PMID 29568061]; PPP1CA (IntAct/BioGRID) [PMID 26496610]; PPP6C (HPRD) [PMID 14743216, 18186651]; PPP6R1 (HPRD) [PMID 14743216, 18186651]; PPP6R3 (HPRD) [PMID 18186651]; PRC1 (BioGRID) [PMID 31586073]; PTPN1 (BioGRID) [PMID 32877691]; RBM8A (BioGRID) [PMID 32877691]; REL (HPRD) [PMID 14743216]; RELA (HPRD) [PMID 14743216]; RHOH (IntAct/BioGRID) [PMID 32296183]; RHOT2 (BioGRID) [PMID 32877691]; RMND1 (BioGRID) [PMID 32877691].
MTX2 interacts with RNF26 (BioGRID) [PMID 32614325]; RPP14 (HPRD) [PMID 14743216, 18186651]; RPS14 (BioGRID) [PMID 33961781]; SAMM50 (IntAct/BioGRID) [PMID 17510655, 26496610, 28514442, 32877691, 33961781, 34037656]; SCARB2 (IntAct/BioGRID) [PMID 30833792]; SCO1 (IntAct/BioGRID) [PMID 29568061]; SFXN1 (IntAct/BioGRID) [PMID 29568061]; SKP1 (HPRD) [PMID 14743216]; SLC25A12 (BioGRID) [PMID 32877691]; SLC25A3 (BioGRID) [PMID 22939629]; SLC25A46 (BioGRID) [PMID 28057766]; SLC25A51 (BioGRID) [PMID 32877691]; SLC2A1 (BioGRID) [PMID 33961781]; SLC2A8 (BioGRID) [PMID 33961781]; SOX2 (BioGRID) [PMID 34732716]; SQSTM1 (BioGRID) [PMID 30581152, 34037656]; SRRM2 (BioGRID) [PMID 32877691]; SRSF4 (BioGRID) [PMID 32877691]; SURF1 (BioGRID) [PMID 32877691]; TADA2A (IntAct/BioGRID) [PMID 25416956]; TDRKH (BioGRID) [PMID 32877691]; TIMM29 (BioGRID) [PMID 32877691]; TMEM184A (BioGRID) [PMID 33961781]; TOMM22 (IntAct/BioGRID) [PMID 29568061]; TPD52 (BioGRID) [PMID 26496610].
MTX2 interacts with TRA2B (BioGRID) [PMID 32877691]; TRABD (BioGRID) [PMID 32877691]; TRAK1 (BioGRID) [PMID 32877691, 33961781]; TRAK2 (BioGRID) [PMID 26186194, 33961781]; TRIM13 (BioGRID) [PMID 32614325]; TXNL1 (BioGRID) [PMID 32877691]; U2AF2 (BioGRID) [PMID 32877691]; UBQLN2 (IntAct/BioGRID) [PMID 32296183]; UBXN4 (BioGRID) [PMID 32877691]; UFL1 (BioGRID) [PMID 32807901]; USP11 (BioGRID) [PMID 36490346]; USP30 (BioGRID) [PMID 32877691]; VDAC2 (IntAct/BioGRID) [PMID 26496610]; VMP1 (IntAct/BioGRID) [PMID 30833792]; VPS13D (BioGRID) [PMID 32877691]; YKT6 (BioGRID) [PMID 32877691]; YME1L1 (IntAct/BioGRID) [PMID 31617661]; YWHAQ (IntAct/BioGRID) [PMID 26496610]; ZRANB1 (BioGRID) [PMID 35944360].
MTX2 is in a complex with APOO (CORUM) [PMID 26477565]; APOOL (CORUM) [PMID 26477565]; CHCHD3 (CORUM) [PMID 26477565]; CHCHD6 (CORUM) [PMID 26477565]; DNAJC11 (CORUM) [PMID 26477565]; IMMT (CORUM) [PMID 26477565]; MICOS10 (CORUM) [PMID 26477565]; MICOS13 (CORUM) [PMID 26477565]; MTX1 (IntAct/CORUM) [PMID 14681455, 26477565, 31387448]; SAMM50 (IntAct/CORUM) [PMID 14681455, 26477565, 31387448].